Organism: Homo sapiens
Source: Enrichr library DisGeNET
Set type: genes associated with a disease
Resource: https://www.disgenet.org

Genes (77):
- ADCY5 (adenylate cyclase 5)
- ADORA2A (adenosine A2a receptor)
- AGA (aspartylglucosaminidase)
- ANKK1 (ankyrin repeat and kinase domain containing 1)
- AP3B2 (adaptor related protein complex 3 subunit beta 2)
- APOE (apolipoprotein E)
- ARRB2 (arrestin beta 2)
- ATXN2 (ataxin 2)
- BDNF (brain derived neurotrophic factor)
- BDNF-AS (BDNF antisense RNA)
- C9orf72 (C9orf72-SMCR8 complex subunit)
- CA8 (carbonic anhydrase 8 (inactive))
- CNR1 (cannabinoid receptor 1)
- COMT (catechol-O-methyltransferase)
- CP (ceruloplasmin)
- CSTB (cystatin B)
- CYP2D6 (cytochrome P450 family 2 subfamily D member 6 (gene/pseudogene))
- DEAF1 (DEAF1 transcription factor)
- DLG4 (discs large MAGUK scaffold protein 4)
- DPP6 (dipeptidyl peptidase like 6)
- DRD1 (dopamine receptor D1)
- DRD2 (dopamine receptor D2)
- DRD3 (dopamine receptor D3)
- DRD4 (dopamine receptor D4)
- FOXG1 (forkhead box G1)
- GABRB3 (gamma-aminobutyric acid type A receptor subunit beta3)
- GCDH (glutaryl-CoA dehydrogenase)
- GCH1 (GTP cyclohydrolase 1)
- GRK6 (G protein-coupled receptor kinase 6)
- HTR2A (5-hydroxytryptamine receptor 2A)
- HTR2C (5-hydroxytryptamine receptor 2C)
- INPP5K (inositol polyphosphate-5-phosphatase K)
- KCNMA1 (potassium calcium-activated channel subfamily M alpha 1)
- KCNQ2 (potassium voltage-gated channel subfamily Q member 2)
- KCNQ3 (potassium voltage-gated channel subfamily Q member 3)
- LRP2 (LDL receptor related protein 2)
- LRRK2 (leucine rich repeat kinase 2)
- LY6E (lymphocyte antigen 6 family member E)
- MAOA (monoamine oxidase A)
- MAOB (monoamine oxidase B)
- MCF2L (MCF.2 cell line derived transforming sequence like)
- MECR (mitochondrial trans-2-enoyl-CoA reductase)
- MEF2C (myocyte enhancer factor 2C)
- MTG1 (mitochondrial ribosome associated GTPase 1)
- MTOR (mechanistic target of rapamycin kinase)
- NOS3 (nitric oxide synthase 3)
- NQO1 (NAD(P)H quinone dehydrogenase 1)
- OPRM1 (opioid receptor mu 1)
- PDC (phosducin)
- PDE10A (phosphodiesterase 10A)
- PDGFB (platelet derived growth factor subunit B)
- PDYN (prodynorphin)
- PENK (proenkephalin)
- PITX2 (paired like homeodomain 2)
- PNKD (PNKD metallo-beta-lactamase domain containing)
- PNPT1 (polyribonucleotide nucleotidyltransferase 1)
- PPP1R1B (protein phosphatase 1 regulatory inhibitor subunit 1B)
- PRKD1 (protein kinase D1)
- PRKRA (protein activator of interferon induced protein kinase EIF2AK2)
- PRRT2 (proline rich transmembrane protein 2)
- RAC2 (Rac family small GTPase 2)
- RASD2 (RASD family member 2)
- RENBP (renin binding protein)
- RGS9 (regulator of G protein signaling 9)
- SCN2A (sodium voltage-gated channel alpha subunit 2)
- SCN8A (sodium voltage-gated channel alpha subunit 8)
- SIL1 (SIL1 nucleotide exchange factor)
- SLC2A1 (solute carrier family 2 member 1)
- SLC46A1 (solute carrier family 46 member 1)
- SLC6A3 (solute carrier family 6 member 3)
- SNCA (synuclein alpha)
- SOD2 (superoxide dismutase 2)
- TH (tyrosine hydroxylase)
- THAP1 (THAP domain containing 1)
- TPI1 (triosephosphate isomerase 1)
- TSEN54 (tRNA splicing endonuclease subunit 54)
- VEGFA (vascular endothelial growth factor A)

Set: Dyskinetic syndrome
